Set: hindbrain neural tube
Species: Danio rerio
Database: FishEnrichr library Anatomy GeneRIF Predicted zscore
Set type: genes predicted for the term from their co-expression with genes already linked to it

Genes (48):
- olig4 (oligodendrocyte transcription factor 4)
- frem3 (Fras1 related extracellular matrix 3)
- dvl2 (dishevelled segment polarity protein 2)
- fras1 (Fraser extracellular matrix complex subunit 1)
- hdac1 (histone deacetylase 1)
- hoxd4a (homeobox D4a)
- znf503 (zinc finger protein 503)
- snai1b (snail family zinc finger 1b)
- ptch2 (patched 2)
- lamb1a (laminin subunit beta 1a)
- ascl1b (achaete-scute family bHLH transcription factor 1b)
- ascl1a (achaete-scute family bHLH transcription factor 1a)
- pcdh18b (protocadherin 18b)
- zbtb16a (zinc finger and BTB domain containing 16a)
- cemip2 (cell migration inducing hyaluronidase 2)
- sae1 (SUMO1 activating enzyme subunit 1)
- cyp26c1 (cytochrome P450 family 26 subfamily C member 1)
- cdh2 (cadherin 2, type 1, N-cadherin (neuronal))
- fbn3 (fibrillin 3)
- greb1 (growth regulating estrogen receptor binding 1)
- hmcn2 (hemicentin 2)
- smo (smoothened, frizzled class receptor)
- lama1 (laminin subunit alpha 1)
- fgfr1a (fibroblast growth factor receptor 1a)
- pou3f2b (POU class 3 homeobox 2b)
- cdon (cell adhesion associated, oncogene regulated)
- ccnd1 (cyclin D1)
- dbx1b (developing brain homeobox 1b)
- gpc4 (glypican 4)
- yap1 (Yes1 associated transcriptional regulator)
- vangl2 (VANGL planar cell polarity protein 2)
- gli2a (GLI family zinc finger 2a)
- notch3 (notch receptor 3)
- chd7 (chromodomain helicase DNA binding protein 7)
- dld (deltaD)
- smarca4a (SWI/SNF related BAF chromatin remodeling complex subunit ATPase 4a)
- boc (BOC cell adhesion associated, oncogene regulated)
- neurog1 (neurogenin 1)
- epha4a (eph receptor A4a)
- frem1b (Fras1 related extracellular matrix 1b)
- pbx4 (pre-B-cell leukemia transcription factor 4)
- sox11a (SRY-box transcription factor 11a)
- hoxb1a (homeobox B1a)
- nr2e1 (nuclear receptor subfamily 2, group E, member 1)
- meox1 (mesenchyme homeobox 1)
- gli2b (GLI family zinc finger 2b)
- dla (deltaA)
- her8a (hairy-related 8a)
